carbohydrate metabolic process
Dictyostelium discoideum, Gene Ontology annotations

The chemical reactions and pathways involving carbohydrates, any of a group of organic compounds based of the general formula Cx(H2O)y.

Identifier: GO:0005975
Synonyms: carbohydrate metabolism
Parent terms: is a primary metabolic process
Child terms with annotated genes: polysaccharide metabolic process (28); monosaccharide metabolic process (39); glycerol metabolic process (8); glyoxylate cycle (5); oligosaccharide metabolic process (13); carbohydrate biosynthetic process (22); carbohydrate catabolic process (48); carbohydrate phosphorylation (2)
Aspect: biological process
Evidence codes: IBA biological aspect of ancestor; IEA electronic annotation

Genes annotated directly (3):
- athl1 (acid trehalase-like protein 1): involved in, IEA; IBA
- pgmA (phosphoglucomutase A): involved in, IEA; IBA
- rpe (ribulose phosphate 3-epimerase): involved in, IEA; IBA

Genes annotated directly: involved in, IBA (4):
- cshA (citrate synthase)
- DDB_G0275311 (citrate synthase, mitochondrial)
- DDB_G0287281 (citrate synthase)
- gltA (citrate synthase)

Genes annotated directly: involved in, IEA (87):
agl, alfA, amyA, celA, chid1, ctbsA, ctbsB, DDB_G0268446, DDB_G0268754, DDB_G0270776, DDB_G0271314, DDB_G0275917, DDB_G0276215, DDB_G0276365, DDB_G0276431, DDB_G0276661, DDB_G0277045, DDB_G0277051, DDB_G0277669, DDB_G0278551, DDB_G0279941, DDB_G0279995, DDB_G0280145, DDB_G0280263, DDB_G0280371,
DDB_G0281313, DDB_G0281789, DDB_G0282715, DDB_G0283077, DDB_G0283473, DDB_G0284239, DDB_G0284259, DDB_G0284295, DDB_G0284391, DDB_G0284393, DDB_G0284395, DDB_G0284557, DDB_G0286025, DDB_G0286039, DDB_G0286061, DDB_G0286079, DDB_G0286277, DDB_G0286321, DDB_G0286603, DDB_G0287463, DDB_G0287465, DDB_G0288289, DDB_G0289953, DDB_G0291524, DDB_G0292446,
DDB_G0292848, DDB_G0292918, DDB_G0292968, fbp, gaa, galK, glb1, glb2, glgB, glk, glpD, glpV, gluA, gnpda1, manA, manB, manC, manD, manE, manF, manG, melA, modA, mpi, nagA,
nagB, nagB1, nagC, nagD, nagE, parG, pgl, pgmB, tal, ugt2, ugt3, ugt52

Further genes annotated to more specific terms (60):
atg10, atg12, atg18, atg3, dcsA, DDB_G0270074, DDB_G0270190, DDB_G0271374, DDB_G0271904, DDB_G0272807, DDB_G0273017, DDB_G0273949, DDB_G0277419, DDB_G0277757, DDB_G0280831, DDB_G0281523, DDB_G0282057, DDB_G0282525, DDB_G0283951, DDB_G0287723, DDB_G0290085, DDB_G0290857, DDB_G0292440, DDB_G0293982, dhak,
enoA, enoB, fba, g6pd-1, g6pd-2, galE, glcS, glkA, gpdA, gpi, gpmA, gpt3, gpt4, gpt7, iplA, masA, masB, midA, mipp1, pckA, pfkA, pgkA, pmmA, pmmB, pyk,
rbsk, rpiA, sds, tpiA, tpsA, tpsB, tpsC, ugpB, uppA, wdr45l
